GO term: histone methyltransferase activity
Species: Aspergillus nidulans FGSC A4
Database: Gene Ontology annotations
Description: Catalysis of the reaction: S-adenosyl-L-methionine + histone = S-adenosyl-L-homocysteine + methyl-histone. Histone methylation generally occurs on either an arginine or a lysine residue.
Identifier: GO:0042054
Synonyms: histone methylase activity; histone N-methyltransferase activity
Parent terms: is a protein methyltransferase activity; is a histone modifying activity
Child terms with annotated genes: histone H3 methyltransferase activity (6); histone H4 methyltransferase activity (4); histone H2A methyltransferase activity (2)
Aspect: molecular function
Evidence codes: IBA biological aspect of ancestor; IEA electronic annotation

Genes annotated directly (3):
- set2 (SET and WW domain protein): enables, IEA
- ANIA_04764 (putative histone-lysine N-methyltransferase (Ash1)): enables, IEA
- clrD (protein clrD): enables, IBA; IEA

Genes annotated directly: enables, IBA (8):
ANIA_06121 ANIA_02557 ANIA_05998 ANIA_03096 ANIA_00219 ANIA_10915 ANIA_00288 rmtA

Further genes annotated to more specific terms (8):
ANIA_00134, ANIA_00745, ANIA_00808, ANIA_03038, ANIA_09399, dot1, set1, set9
